Organism: Homo sapiens
Source: Harmonizome dataset DisGeNET Gene-Disease Associations
Set type: disease
Association: gene-disease associations curated from genetic association studies
Measurement: genetic association by data aggregation from genome-wide association and other genetic association studies

Genes (58):
- ACR (acrosin)
- ACTB (actin beta)
- ACVRL1 (activin A receptor like type 1)
- C1QB (complement C1q B chain)
- C1QC (complement C1q C chain)
- CAV1 (caveolin 1)
- CCL18 (C-C motif chemokine ligand 18)
- CCL4 (C-C motif chemokine ligand 4)
- CCN2 (cellular communication network factor 2)
- CCND1 (cyclin D1)
- CCR1 (C-C motif chemokine receptor 1)
- CCR6 (C-C motif chemokine receptor 6)
- CD22 (CD22 molecule)
- CD86 (CD86 molecule)
- CHI3L1 (chitinase 3 like 1)
- CTSV (cathepsin V)
- CXCL10 (C-X-C motif chemokine ligand 10)
- CXCL8 (C-X-C motif chemokine ligand 8)
- DNAJB1 (DnaJ heat shock protein family (Hsp40) member B1)
- EGFR (epidermal growth factor receptor)
- FAS (Fas cell surface death receptor)
- FCGR3A (Fc gamma receptor IIIa)
- FCGR3B (Fc gamma receptor IIIb)
- FYN (FYN proto-oncogene, Src family tyrosine kinase)
- GADD45A (growth arrest and DNA damage inducible alpha)
- GRB10 (growth factor receptor bound protein 10)
- HLA-B (major histocompatibility complex, class I, B)
- HLA-DRB1 (major histocompatibility complex, class II, DR beta 1)
- HMGB1 (high mobility group box 1)
- HOXC8 (homeobox C8)
- IFI16 (interferon gamma inducible protein 16)
- IL10 (interleukin 10)
- IL13 (interleukin 13)
- IL2 (interleukin 2)
- IL21R (interleukin 21 receptor)
- IL6 (interleukin 6)
- IRF5 (interferon regulatory factor 5)
- IRF8 (interferon regulatory factor 8)
- JAK2 (Janus kinase 2)
- KIAA0319L (KIAA0319 like)
- MITF (melanocyte inducing transcription factor)
- MRC1 (mannose receptor C-type 1)
- NOS1 (nitric oxide synthase 1)
- NOS2 (nitric oxide synthase 2)
- PAH (phenylalanine hydroxylase)
- RABEP1 (rabaptin, RAB GTPase binding effector protein 1)
- RXFP1 (relaxin family peptide receptor 1)
- SOX10 (SRY-box transcription factor 10)
- SOX5 (SRY-box transcription factor 5)
- SS18L1 (SS18L1 subunit of BAF chromatin remodeling complex)
- SSB (small RNA binding exonuclease protection factor La)
- TAP1 (transporter 1, ATP binding cassette subfamily B member)
- TAP2 (transporter 2, ATP binding cassette subfamily B member)
- TGFB1 (transforming growth factor beta 1)
- TIMP1 (TIMP metallopeptidase inhibitor 1)
- TNF (tumor necrosis factor)
- TTR (transthyretin)
- VIM (vimentin)

Gene list: Crest Syndrome
Link: https://www.disgenet.org/browser/0/1/0/C0206138
